Organism: Homo sapiens
Source: miEAA, miRTarBase mature

microRNAs (8):
- hsa-miR-1226-3p
- hsa-miR-16-5p
- hsa-miR-302b-5p
- hsa-miR-302d-5p
- hsa-miR-320a-3p
- hsa-miR-324-3p
- hsa-miR-339-5p
- hsa-miR-615-3p

microRNA set: HSPA9
